RNF123 (Homo sapiens): relations recorded in curated interaction databases

RNF123 interacts with A1BG (IntAct/BioGRID) [PMID 28514442, 33961781]; ABCD3 (BioGRID) [PMID 29676528]; ABCE1 (BioGRID) [PMID 29676528]; ACACA (BioGRID) [PMID 29676528]; ACLY (BioGRID) [PMID 29676528]; ACVR1B (BioGRID) [PMID 29676528]; ADAMTS15 (BioGRID) [PMID 29676528]; ADAMTS9 (BioGRID) [PMID 29676528]; ADGRB1 (BioGRID) [PMID 29676528]; ADIPOR2 (BioGRID) [PMID 29676528]; ADO (BioGRID) [PMID 29676528]; ADRA1A (BioGRID) [PMID 29676528]; ADRA1D (BioGRID) [PMID 29676528]; AFAP1L2 (BioGRID) [PMID 29676528]; AGL (BioGRID) [PMID 29676528]; AGPS (BioGRID) [PMID 29676528]; AGTR2 (BioGRID) [PMID 29676528]; AHNAK (BioGRID) [PMID 29676528]; AHR (BioGRID) [PMID 29676528]; AIFM1 (BioGRID) [PMID 29676528]; AKAP13 (BioGRID) [PMID 29676528]; AKIRIN2 (IntAct/BioGRID) [PMID 28514442, 33961781]; ALB (BioGRID) [PMID 29676528]; ALDH16A1 (BioGRID) [PMID 29676528]; ALDH18A1 (BioGRID) [PMID 29676528].
RNF123 interacts with ALDH3B1 (BioGRID) [PMID 26186194]; ALOX5 (BioGRID) [PMID 29676528]; ALYREF (BioGRID) [PMID 29676528]; AMER3 (BioGRID) [PMID 29676528]; AMOT (BioGRID) [PMID 29676528]; AMOTL2 (BioGRID) [PMID 29676528]; ANAPC11 (BioGRID) [PMID 29676528]; ANK1 (BioGRID) [PMID 29676528]; ANKRD18A (BioGRID) [PMID 29676528]; ANKRD20A3P (BioGRID) [PMID 29676528]; ANP32E (BioGRID) [PMID 29676528]; AP3S1 (BioGRID) [PMID 29676528]; APP (IntAct) [PMID 31413325, 35914814]; APPBP2 (BioGRID) [PMID 29676528]; ARCN1 (BioGRID) [PMID 29676528]; ARF5 (BioGRID) [PMID 29676528]; ARHGAP11A (BioGRID) [PMID 29676528]; ARHGAP20 (BioGRID) [PMID 29676528]; ARHGAP5 (BioGRID) [PMID 29676528]; ARHGAP9 (BioGRID) [PMID 29676528]; ARHGEF17 (BioGRID) [PMID 29676528]; ARHGEF33 (BioGRID) [PMID 29676528]; ARID5B (BioGRID) [PMID 29676528]; ASB18 (BioGRID) [PMID 29676528]; ASNS (BioGRID) [PMID 29676528].
RNF123 interacts with ATAD2B (BioGRID) [PMID 29676528]; ATG16L1 (BioGRID) [PMID 29676528]; ATIC (BioGRID) [PMID 29676528]; ATM (BioGRID) [PMID 29676528]; ATRN (BioGRID) [PMID 29676528]; ATXN1L (BioGRID) [PMID 29676528]; BAG6 (BioGRID) [PMID 24981174]; BANK1 (BioGRID) [PMID 29676528]; BASP1 (BioGRID) [PMID 29676528]; BAZ2B (BioGRID) [PMID 29676528]; BCL3 (BioGRID) [PMID 29676528]; BCORL1 (BioGRID) [PMID 29676528]; BIRC6 (BioGRID) [PMID 29676528]; BMS1 (BioGRID) [PMID 29676528]; BOD1L1 (BioGRID) [PMID 29676528]; BRD10 (BioGRID) [PMID 29676528]; BRD3 (BioGRID) [PMID 29676528]; BRME1 (BioGRID) [PMID 29676528]; BTD (BioGRID) [PMID 29676528]; BVES (IntAct/BioGRID) [PMID 26186194, 28514442]; C11orf24 (BioGRID) [PMID 29676528]; C16orf90 (BioGRID) [PMID 29676528]; C1orf35 (BioGRID) [PMID 29676528]; C5orf60 (BioGRID) [PMID 29676528]; C6 (BioGRID) [PMID 29676528].
RNF123 interacts with CA12 (BioGRID) [PMID 29676528]; CA5A (BioGRID) [PMID 29676528]; CABLES1 (BioGRID) [PMID 29676528]; CACNA1F (BioGRID) [PMID 29676528]; CAMSAP3 (BioGRID) [PMID 29676528]; CANX (BioGRID) [PMID 29676528]; CARM1 (BioGRID) [PMID 29676528]; CCDC170 (BioGRID) [PMID 29676528]; CCDC198 (BioGRID) [PMID 29676528]; CCDC39 (BioGRID) [PMID 29676528]; CCDC73 (BioGRID) [PMID 29676528]; CCDC87 (BioGRID) [PMID 29676528]; CCN4 (BioGRID) [PMID 29676528]; CCT3 (BioGRID) [PMID 29676528]; CCT8 (BioGRID) [PMID 29676528]; CDC42BPG (BioGRID) [PMID 29676528]; CDH20 (BioGRID) [PMID 29676528]; CDIPT (BioGRID) [PMID 29676528]; CDK1 (BioGRID) [PMID 29676528]; CDK5R2 (BioGRID) [PMID 29676528]; CDKL2 (BioGRID) [PMID 29676528]; CDKN1B (BioGRID) [PMID 15531880, 15746103]; CENPE (BioGRID) [PMID 29676528]; CENPF (BioGRID) [PMID 29676528]; CEP290 (BioGRID) [PMID 29676528].
RNF123 interacts with CEP295 (BioGRID) [PMID 29676528]; CEP95 (BioGRID) [PMID 29676528]; CFAP418 (BioGRID) [PMID 29676528]; CFAP44 (BioGRID) [PMID 29676528]; CFAP47 (BioGRID) [PMID 29676528]; CFAP57 (BioGRID) [PMID 29676528]; CHCHD10 (BioGRID) [PMID 29676528]; CHD2 (BioGRID) [PMID 29676528]; CHD6 (BioGRID) [PMID 29676528]; CHIA (IntAct/BioGRID) [PMID 26186194, 28514442]; CHML (BioGRID) [PMID 29676528]; CHMP4B (BioGRID) [PMID 31586073]; CHN1 (BioGRID) [PMID 29676528]; CHRD (BioGRID) [PMID 29676528]; CHRNB4 (BioGRID) [PMID 29676528]; CHTOP (BioGRID) [PMID 29676528]; CIMIP2A (BioGRID) [PMID 29676528]; CKAP5 (BioGRID) [PMID 29676528]; CLNS1A (BioGRID) [PMID 29676528]; CLTC (BioGRID) [PMID 29676528]; CNOT1 (BioGRID) [PMID 29676528]; COL1A2 (BioGRID) [PMID 29676528]; COL28A1 (BioGRID) [PMID 29676528]; COL8A1 (BioGRID) [PMID 29676528]; COPB2 (BioGRID) [PMID 29676528].
RNF123 interacts with COPG1 (BioGRID) [PMID 29676528]; COQ8B (BioGRID) [PMID 29676528]; CPSF1 (BioGRID) [PMID 29676528]; CPT1B (BioGRID) [PMID 29676528]; CRISP2 (BioGRID) [PMID 29676528]; CSMD2 (BioGRID) [PMID 29676528]; CSNK1G2 (BioGRID) [PMID 29676528]; CST11 (BioGRID) [PMID 29676528]; CSTF2 (BioGRID) [PMID 29676528]; CT45A10 (BioGRID) [PMID 29676528]; CT45A2 (BioGRID) [PMID 29676528]; CT45A5 (BioGRID) [PMID 29676528]; CT45A8 (BioGRID) [PMID 29676528]; CT45A9 (BioGRID) [PMID 29676528]; CTNNBL1 (BioGRID) [PMID 29676528]; CTPS1 (BioGRID) [PMID 29676528]; CTTNBP2NL (BioGRID) [PMID 29676528]; CUL3 (BioGRID) [PMID 35563538]; CXCR2 (BioGRID) [PMID 29676528]; CXXC1 (BioGRID) [PMID 29676528]; CYP26B1 (BioGRID) [PMID 29676528]; D2HGDH (BioGRID) [PMID 33961781]; DARS2 (BioGRID) [PMID 29676528]; DCD (BioGRID) [PMID 29676528]; DDI2 (BioGRID) [PMID 29676528].
RNF123 interacts with DDOST (BioGRID) [PMID 29676528]; DDX5 (BioGRID) [PMID 29676528]; DEFB121 (BioGRID) [PMID 29676528]; DEFB125 (BioGRID) [PMID 33961781]; DENND4B (BioGRID) [PMID 29676528]; DENND6A (BioGRID) [PMID 29676528]; DGKA (BioGRID) [PMID 29676528]; DGKH (BioGRID) [PMID 29676528]; DHFR (BioGRID) [PMID 33961781]; DHRS3 (BioGRID) [PMID 29676528]; DHX9 (BioGRID) [PMID 29676528]; DIP2A (BioGRID) [PMID 29676528]; DIPK2A (BioGRID) [PMID 26186194]; DIPK2B (BioGRID) [PMID 29676528]; DISC1 (BioGRID) [PMID 29676528]; DNAH14 (BioGRID) [PMID 29676528]; DNAH2 (BioGRID) [PMID 29676528]; DNAH3 (BioGRID) [PMID 29676528]; DNAJA1 (BioGRID) [PMID 29676528]; DOCK11 (BioGRID) [PMID 29676528]; DOCK5 (BioGRID) [PMID 29676528]; DOP1B (BioGRID) [PMID 29676528]; DPYSL2 (BioGRID) [PMID 29676528]; DQX1 (BioGRID) [PMID 29676528]; DROSHA (BioGRID) [PMID 29676528].
RNF123 interacts with DSCAML1 (BioGRID) [PMID 29676528]; DSE (BioGRID) [PMID 29676528]; DSP (BioGRID) [PMID 29676528]; DST (BioGRID) [PMID 29676528]; DUSP16 (BioGRID) [PMID 29676528]; DVL2 (BioGRID) [PMID 33205477]; DYNC1H1 (BioGRID) [PMID 29676528]; DYNLRB1 (BioGRID) [PMID 29676528]; EBLN1 (BioGRID) [PMID 29676528]; ECPAS (BioGRID) [PMID 29676528]; ECT2 (BioGRID) [PMID 29676528]; EDAR (BioGRID) [PMID 29676528]; EDC3 (BioGRID) [PMID 29676528]; EEF1A1 (BioGRID) [PMID 29676528]; EEF1A2 (BioGRID) [PMID 29676528]; EEF1AKMT1 (BioGRID) [PMID 29676528]; EEF1AKMT3 (BioGRID) [PMID 33961781]; EEF1G (BioGRID) [PMID 29676528]; EIF3A (BioGRID) [PMID 29676528]; EIF3D (BioGRID) [PMID 29676528]; EIF3L (BioGRID) [PMID 29676528]; EIF4E (BioGRID) [PMID 29676528]; ELAC2 (IntAct/BioGRID) [PMID 28514442, 33961781]; ELOA3DP (BioGRID) [PMID 29676528]; ELP4 (BioGRID) [PMID 29676528].
RNF123 interacts with EMD (BioGRID) [PMID 29676528]; EMP3 (BioGRID) [PMID 29676528]; ENTREP1 (IntAct) [PMID 34927784]; EPB41L2 (BioGRID) [PMID 29676528]; EPB41L4B (BioGRID) [PMID 29676528]; EPRS1 (BioGRID) [PMID 29676528]; ERH (BioGRID) [PMID 29676528]; ERLEC1 (BioGRID) [PMID 29676528]; ERRFI1 (BioGRID) [PMID 29676528]; ESCO1 (BioGRID) [PMID 29676528]; ESRP2 (BioGRID) [PMID 29676528]; ESX1 (BioGRID) [PMID 29676528]; EVPL (BioGRID) [PMID 29676528]; EXOC3L4 (BioGRID) [PMID 29676528]; EXOSC3 (BioGRID) [PMID 29676528]; FABP7 (BioGRID) [PMID 29676528]; FAM120C (BioGRID) [PMID 29676528]; FAM186B (BioGRID) [PMID 29676528]; FAM20C (BioGRID) [PMID 29676528]; FAM227B (BioGRID) [PMID 29676528]; FAM47A (BioGRID) [PMID 29676528]; FANCA (BioGRID) [PMID 29676528]; FAS (BioGRID) [PMID 34917906]; FAT4 (BioGRID) [PMID 29676528]; FBN3 (BioGRID) [PMID 29676528].
RNF123 interacts with FBXL7 (BioGRID) [PMID 29676528]; FBXO10 (BioGRID) [PMID 29676528]; FBXO34 (BioGRID) [PMID 29676528]; FBXO43 (BioGRID) [PMID 29676528, 34645483]; FBXW5 (BioGRID) [PMID 33961781]; FCSK (BioGRID) [PMID 33961781]; FLNB (BioGRID) [PMID 29676528]; FMN2 (BioGRID) [PMID 29676528]; FMNL2 (BioGRID) [PMID 29676528]; FN1 (BioGRID) [PMID 29676528]; FOCAD (BioGRID) [PMID 29676528]; FREM2 (BioGRID) [PMID 29676528]; FRS2 (BioGRID) [PMID 29676528]; FRY (BioGRID) [PMID 29676528]; FUBP3 (BioGRID) [PMID 29676528]; FUOM (IntAct/BioGRID) [PMID 28514442]; FXR2 (BioGRID) [PMID 29676528]; GABARAP (IntAct) [PMID 20562859]; GABARAPL1 (IntAct) [PMID 20562859]; GABARAPL2 (IntAct) [PMID 20562859]; GADD45GIP1 (BioGRID) [PMID 33961781]; GAL3ST2 (BioGRID) [PMID 29676528]; GALNT11 (BioGRID) [PMID 29676528]; GALNTL6 (BioGRID) [PMID 29676528]; GAPDH (BioGRID) [PMID 29676528].
RNF123 interacts with GAPVD1 (BioGRID) [PMID 29676528]; GARS1 (BioGRID) [PMID 29676528]; GFPT1 (BioGRID) [PMID 29676528]; GFRAL (BioGRID) [PMID 29676528]; GIMAP7 (BioGRID) [PMID 29676528]; GIMAP8 (BioGRID) [PMID 29676528]; GLIPR1L2 (BioGRID) [PMID 29676528]; GMPS (BioGRID) [PMID 29676528]; GNAT3 (BioGRID) [PMID 29676528]; GNAZ (IntAct/BioGRID) [PMID 26186194, 28514442]; GOLGA8J (BioGRID) [PMID 29676528]; GP1BA (BioGRID) [PMID 29676528]; GP5 (BioGRID) [PMID 29676528]; GPAM (BioGRID) [PMID 29676528]; GPR37 (BioGRID) [PMID 29676528]; GPRIN1 (BioGRID) [PMID 29676528]; GREM2 (BioGRID) [PMID 33961781]; GRHPR (BioGRID) [PMID 29676528]; GRIK1 (IntAct) [PMID 35914814]; GRIK5 (BioGRID) [PMID 29676528]; GRIN1 (BioGRID) [PMID 29676528]; GRN (BioGRID) [PMID 29676528]; GRSF1 (BioGRID) [PMID 35831314]; GSDMC (BioGRID) [PMID 29676528]; GSE1 (BioGRID) [PMID 29676528].
RNF123 interacts with GTF3C1 (BioGRID) [PMID 29676528]; GZMH (BioGRID) [PMID 29676528]; H2AC12 (BioGRID) [PMID 29676528]; H2AC20 (BioGRID) [PMID 29676528]; H2AC21 (BioGRID) [PMID 29676528]; H2BC11 (BioGRID) [PMID 29676528]; H3C13 (BioGRID) [PMID 29676528]; H3C14 (BioGRID) [PMID 29676528]; H3C15 (BioGRID) [PMID 29676528]; H4C1 (BioGRID) [PMID 29676528]; H4C11 (BioGRID) [PMID 29676528]; H4C12 (BioGRID) [PMID 29676528]; H4C13 (BioGRID) [PMID 29676528]; H4C14 (BioGRID) [PMID 29676528]; H4C15 (BioGRID) [PMID 29676528]; H4C16 (BioGRID) [PMID 29676528]; H4C2 (BioGRID) [PMID 29676528]; H4C3 (BioGRID) [PMID 29676528]; H4C4 (BioGRID) [PMID 29676528]; H4C5 (BioGRID) [PMID 29676528]; H4C6 (BioGRID) [PMID 29676528]; H4C8 (BioGRID) [PMID 29676528]; H4C9 (BioGRID) [PMID 29676528]; HACD3 (BioGRID) [PMID 29676528]; HADHA (BioGRID) [PMID 29676528].
RNF123 interacts with HBZ (BioGRID) [PMID 29676528]; HCN1 (BioGRID) [PMID 29676528]; HDAC1 (BioGRID) [PMID 29676528]; HEATR3 (BioGRID) [PMID 29676528]; HECW2 (BioGRID) [PMID 29676528]; HERC5 (BioGRID) [PMID 35671810]; HIC2 (BioGRID) [PMID 29676528]; HLA-G (BioGRID) [PMID 29676528]; HMGA1 (BioGRID) [PMID 29676528]; HNRNPA2B1 (BioGRID) [PMID 29676528]; HNRNPF (BioGRID) [PMID 29676528]; HNRNPH1 (BioGRID) [PMID 29676528]; HNRNPK (BioGRID) [PMID 29676528]; HNRNPL (BioGRID) [PMID 29676528]; HNRNPM (BioGRID) [PMID 29676528]; HNRNPR (BioGRID) [PMID 29676528]; HNRNPU (BioGRID) [PMID 29676528]; HRNR (BioGRID) [PMID 29676528]; HSP90AB1 (BioGRID) [PMID 29676528]; HSPA5 (BioGRID) [PMID 29676528]; HSPA8 (BioGRID) [PMID 29676528]; HSPBAP1 (BioGRID) [PMID 29676528]; HSPD1 (BioGRID) [PMID 29676528]; HSPH1 (BioGRID) [PMID 29676528]; HUWE1 (BioGRID) [PMID 29676528].
RNF123 interacts with HYAL1 (IntAct/BioGRID) [PMID 28514442]; IARS1 (BioGRID) [PMID 29676528]; ICA1 (BioGRID) [PMID 29676528]; ICE1 (BioGRID) [PMID 29676528]; ID4 (BioGRID) [PMID 29676528]; IFIH1 (BioGRID) [PMID 27312109]; IGDCC3 (BioGRID) [PMID 29676528]; IGF2 (BioGRID) [PMID 33961781]; IGF2BP3 (BioGRID) [PMID 29676528]; IGSF10 (BioGRID) [PMID 29676528]; IGSF9B (BioGRID) [PMID 29676528]; ILF2 (BioGRID) [PMID 29676528]; INF2 (BioGRID) [PMID 33961781]; INSL3 (IntAct/BioGRID) [PMID 26186194, 28514442, 33961781]; INSL6 (IntAct/BioGRID) [PMID 28514442, 33961781]; INTS1 (BioGRID) [PMID 29676528]; IPPK (BioGRID) [PMID 29676528]; IQCE (BioGRID) [PMID 29676528]; IQSEC2 (BioGRID) [PMID 29676528]; IRS1 (BioGRID) [PMID 29676528]; ISCU (BioGRID) [PMID 29676528]; ITGA5 (BioGRID) [PMID 33961781]; ITGAE (BioGRID) [PMID 29676528]; ITPR2 (BioGRID) [PMID 29676528]; ITPRIPL1 (BioGRID) [PMID 29676528].
RNF123 interacts with ITSN1 (BioGRID) [PMID 29676528]; IVNS1ABP (BioGRID) [PMID 29676528]; JAK2 (BioGRID) [PMID 29676528]; JAKMIP1 (BioGRID) [PMID 29676528]; JUP (BioGRID) [PMID 29676528]; KARS1 (BioGRID) [PMID 29676528]; KAZN (BioGRID) [PMID 29676528]; KCNG1 (BioGRID) [PMID 29676528]; KCNG4 (BioGRID) [PMID 29676528]; KCNJ9 (BioGRID) [PMID 29676528]; KCNS2 (BioGRID) [PMID 29676528]; KDM4D (BioGRID) [PMID 29676528]; KDM8 (BioGRID) [PMID 29676528]; KIAA1671 (BioGRID) [PMID 29676528]; KIF1A (BioGRID) [PMID 29676528]; KIF21A (IntAct/BioGRID) [PMID 26496610, 29676528]; KIF26B (BioGRID) [PMID 29676528]; KLHL11 (BioGRID) [PMID 33961781]; KMT2B (BioGRID) [PMID 29676528]; KMT2C (BioGRID) [PMID 29676528]; KRT19 (BioGRID) [PMID 29676528]; KRT20 (BioGRID) [PMID 29676528]; KRT26 (BioGRID) [PMID 29676528]; KRT28 (BioGRID) [PMID 29676528]; KRTAP5-9 (BioGRID) [PMID 29676528].
RNF123 interacts with KTN1 (BioGRID) [PMID 29676528]; KY (BioGRID) [PMID 29676528]; LAMA1 (BioGRID) [PMID 29676528]; LAMB3 (BioGRID) [PMID 29676528]; LAMB4 (BioGRID) [PMID 29676528]; LARP1 (BioGRID) [PMID 29676528]; LCA5L (BioGRID) [PMID 29676528]; LCE2D (BioGRID) [PMID 29676528]; LCMT2 (IntAct/BioGRID) [PMID 28514442, 33961781]; LCOR (IntAct) [PMID 35914814]; LECT2 (BioGRID) [PMID 33961781]; LGALSL (BioGRID) [PMID 29676528]; LIAS (BioGRID) [PMID 29676528]; LIG3 (BioGRID) [PMID 29676528]; LINC01565 (BioGRID) [PMID 33961781]; LINC02901 (BioGRID) [PMID 29676528]; LINC03042 (BioGRID) [PMID 29676528]; LMNA (BioGRID) [PMID 29676528]; LMNB1 (BioGRID) [PMID 29676528]; LMNB2 (BioGRID) [PMID 29676528]; LONRF2 (BioGRID) [PMID 29676528]; LOXHD1 (BioGRID) [PMID 29676528]; LPAR5 (BioGRID) [PMID 29676528]; LRP2 (BioGRID) [PMID 29676528]; LRRC40 (BioGRID) [PMID 29676528].
RNF123 interacts with LRRC47 (BioGRID) [PMID 29676528]; LRRC7 (BioGRID) [PMID 29676528]; LRRC70 (BioGRID) [PMID 29676528]; LRRC8C (BioGRID) [PMID 29676528]; LRRFIP2 (BioGRID) [PMID 29676528]; LTA4H (BioGRID) [PMID 29676528]; LYG2 (BioGRID) [PMID 29676528]; LYN (BioGRID) [PMID 29676528]; MAGEB4 (BioGRID) [PMID 29676528]; MAGEB6 (BioGRID) [PMID 29676528]; MAGEE2 (BioGRID) [PMID 29676528]; MAGI3 (BioGRID) [PMID 29676528]; MAP1LC3B (IntAct) [PMID 20562859]; MAP1LC3C (IntAct) [PMID 20562859]; MAP3K6 (IntAct/BioGRID) [PMID 28514442, 33961781]; MAP3K9 (BioGRID) [PMID 29676528]; MAPK9 (BioGRID) [PMID 29676528]; MCM3AP (BioGRID) [PMID 29676528]; MCMBP (BioGRID) [PMID 29676528]; MCPH1 (BioGRID) [PMID 29676528]; MCUR1 (BioGRID) [PMID 29676528]; MDN1 (BioGRID) [PMID 29676528]; MEGF10 (BioGRID) [PMID 29676528]; MEGF6 (BioGRID) [PMID 29676528]; MIPOL1 (BioGRID) [PMID 29676528].
RNF123 interacts with MLLT1 (BioGRID) [PMID 29676528]; MMP2 (BioGRID) [PMID 29676528]; MOGS (BioGRID) [PMID 29676528]; MORC3 (IntAct) [PMID 35914814]; MOV10 (BioGRID) [PMID 22658674]; MRE11 (BioGRID) [PMID 29676528]; MRM2 (BioGRID) [PMID 33961781]; MROH8 (BioGRID) [PMID 29676528]; MROH9 (BioGRID) [PMID 29676528]; MRPS14 (BioGRID) [PMID 33961781]; MRPS31 (BioGRID) [PMID 29676528]; MSH6 (BioGRID) [PMID 29676528]; MST1 (BioGRID) [PMID 29676528]; MT-ND4 (BioGRID) [PMID 29676528]; MTARC2 (BioGRID) [PMID 29676528]; MTCL1 (BioGRID) [PMID 29676528]; MTDH (BioGRID) [PMID 22199357]; MTHFD1 (BioGRID) [PMID 29676528]; MTMR9 (BioGRID) [PMID 29676528]; MTPAP (BioGRID) [PMID 29676528]; MUC19 (BioGRID) [PMID 29676528]; MXRA5 (BioGRID) [PMID 29676528]; MYH1 (BioGRID) [PMID 29676528]; MYH3 (BioGRID) [PMID 29676528]; MYH4 (BioGRID) [PMID 29676528].
RNF123 interacts with MYH9 (BioGRID) [PMID 29676528]; MYL12A (BioGRID) [PMID 29676528]; MYO15B (BioGRID) [PMID 29676528]; MYO19 (BioGRID) [PMID 29676528]; MYO3B (BioGRID) [PMID 29676528]; MYO7A (BioGRID) [PMID 29676528]; MYOM3 (BioGRID) [PMID 29676528]; NACC1 (BioGRID) [PMID 29676528]; NAGLU (BioGRID) [PMID 29676528]; NARS1 (BioGRID) [PMID 29676528]; NBEA (BioGRID) [PMID 29676528]; NCBP1 (BioGRID) [PMID 29676528]; NCL (BioGRID) [PMID 29676528]; NCR1 (BioGRID) [PMID 29676528]; NCR2 (BioGRID) [PMID 29676528]; NDUFA10 (BioGRID) [PMID 26186194]; NDUFAF3 (BioGRID) [PMID 29676528]; NDUFAF4 (BioGRID) [PMID 29676528]; NDUFS2 (BioGRID) [PMID 29676528]; NDUFS3 (BioGRID) [PMID 29676528]; NDUFS7 (BioGRID) [PMID 29676528]; NELFB (BioGRID) [PMID 29676528]; NEMP1 (BioGRID) [PMID 29676528]; NEUROD2 (BioGRID) [PMID 29676528]; NEXMIF (BioGRID) [PMID 29676528].
RNF123 interacts with NFASC (BioGRID) [PMID 29676528]; NFKB1 (BioGRID) [PMID 25860612, 28389511, 28923245, 34873064]; NIPAL3 (BioGRID) [PMID 29676528]; NMB (BioGRID) [PMID 33961781]; NMS (BioGRID) [PMID 33961781]; NOXO1 (BioGRID) [PMID 29676528]; NPFF (BioGRID) [PMID 29676528]; NR3C1 (BioGRID) [PMID 31182584]; NSMF (IntAct/BioGRID) [PMID 28514442, 33961781]; NTMT1 (BioGRID) [PMID 29676528]; NUDT12 (BioGRID) [PMID 29676528]; NUP188 (BioGRID) [PMID 29676528]; NUP205 (BioGRID) [PMID 29676528]; NXF1 (BioGRID) [PMID 22658674, 29676528]; OBSCN (BioGRID) [PMID 29676528]; OLAH (BioGRID) [PMID 29676528]; OMG (BioGRID) [PMID 29676528]; OR13C8 (BioGRID) [PMID 29676528]; OR2K2 (BioGRID) [PMID 29676528]; OR4B1 (BioGRID) [PMID 29676528]; OR51A4 (BioGRID) [PMID 29676528]; OR51L1 (BioGRID) [PMID 29676528]; OR52L1 (BioGRID) [PMID 29676528]; OR52N1 (BioGRID) [PMID 29676528]; OR5B2 (BioGRID) [PMID 29676528].
RNF123 interacts with OR5M10 (BioGRID) [PMID 29676528]; OR7A10 (BioGRID) [PMID 29676528]; OTC (BioGRID) [PMID 29676528]; OTUB2 (BioGRID) [PMID 29676528]; P3H1 (BioGRID) [PMID 29676528]; P4HA1 (BioGRID) [PMID 29676528]; PARP14 (BioGRID) [PMID 29676528]; PARP4 (BioGRID) [PMID 29676528]; PARVG (BioGRID) [PMID 29676528]; PBX2 (BioGRID) [PMID 29676528]; PBX4 (BioGRID) [PMID 29676528]; PCARE (BioGRID) [PMID 29676528]; PCDH10 (BioGRID) [PMID 29676528]; PCDH17 (BioGRID) [PMID 29676528]; PCDHA5 (BioGRID) [PMID 29676528]; PCDHB12 (BioGRID) [PMID 29676528]; PCDHB14 (BioGRID) [PMID 29676528]; PCDHB15 (IntAct/BioGRID) [PMID 26496610]; PCDHGB3 (BioGRID) [PMID 29676528]; PCIF1 (BioGRID) [PMID 29676528]; PCLO (BioGRID) [PMID 29676528]; PCMT1 (BioGRID) [PMID 29676528]; PDC (BioGRID) [PMID 29676528]; PDE12 (BioGRID) [PMID 29676528]; PDE3B (BioGRID) [PMID 29676528].
RNF123 interacts with PDLIM1 (BioGRID) [PMID 29676528]; PDS5A (BioGRID) [PMID 29676528]; PF4V1 (BioGRID) [PMID 29676528]; PFKL (BioGRID) [PMID 29676528]; PFKP (BioGRID) [PMID 29676528]; PFN1 (BioGRID) [PMID 29676528]; PGAM5 (BioGRID) [PMID 29676528]; PGAP3 (BioGRID) [PMID 29676528]; PGF (BioGRID) [PMID 29676528]; PGM1 (BioGRID) [PMID 29676528]; PHF14 (BioGRID) [PMID 29676528]; PHF8 (BioGRID) [PMID 29676528]; PI4KA (BioGRID) [PMID 29676528]; PIDD1 (BioGRID) [PMID 29676528]; PIGM (BioGRID) [PMID 29676528]; PIGW (BioGRID) [PMID 29676528]; PITPNM3 (BioGRID) [PMID 29676528]; PIWIL2 (BioGRID) [PMID 29676528]; PKD1 (BioGRID) [PMID 29676528]; PKHD1 (BioGRID) [PMID 29676528]; PKM (BioGRID) [PMID 29676528]; PLAAT3 (BioGRID) [PMID 29676528]; PLAAT4 (BioGRID) [PMID 27312109]; PLCB3 (BioGRID) [PMID 29676528]; PLEKHG7 (BioGRID) [PMID 33961781].
RNF123 interacts with PLOD2 (BioGRID) [PMID 22863883]; PLS1 (BioGRID) [PMID 29676528]; PLXNA4 (BioGRID) [PMID 29676528]; PLXNB3 (BioGRID) [PMID 29676528]; PML (IntAct/BioGRID) [PMID 28514442, 33961781]; PMS1 (BioGRID) [PMID 17148452]; PNPLA1 (IntAct/BioGRID) [PMID 26186194, 28514442, 33961781]; POLA1 (BioGRID) [PMID 29676528]; POLR2A (BioGRID) [PMID 29676528]; POP1 (BioGRID) [PMID 29676528]; POTEA (BioGRID) [PMID 29676528]; POTEE (BioGRID) [PMID 29676528]; PPFIA2 (BioGRID) [PMID 29676528]; PPFIA3 (BioGRID) [PMID 29676528]; PPIL6 (BioGRID) [PMID 29676528]; PPM1A (BioGRID) [PMID 29676528]; PPP1R3E (BioGRID) [PMID 29676528]; PPP1R7 (BioGRID) [PMID 29676528]; PPP6R1 (BioGRID) [PMID 29676528]; PRDM13 (BioGRID) [PMID 29676528]; PRDM2 (BioGRID) [PMID 29676528]; PRDX1 (BioGRID) [PMID 29676528]; PRG4 (BioGRID) [PMID 29676528]; PRICKLE2 (BioGRID) [PMID 29676528]; PRKCB (BioGRID) [PMID 29676528].
RNF123 interacts with PRKDC (BioGRID) [PMID 29676528]; PRKN (BioGRID) [PMID 35256949]; PRMT5 (BioGRID) [PMID 29676528]; PRPF38B (BioGRID) [PMID 29676528]; PRPF8 (BioGRID) [PMID 29676528]; PRR35 (BioGRID) [PMID 29676528]; PSIP1 (BioGRID) [PMID 29676528]; PSMC1 (BioGRID) [PMID 29676528]; PSMG4 (BioGRID) [PMID 29676528]; PTGER1 (BioGRID) [PMID 29676528]; PTGS1 (BioGRID) [PMID 29676528]; PTPRN2 (BioGRID) [PMID 29676528]; PWWP3B (BioGRID) [PMID 29676528]; QRICH2 (BioGRID) [PMID 29676528]; R3HCC1L (BioGRID) [PMID 29676528]; RAB23 (BioGRID) [PMID 29676528]; RAB25 (BioGRID) [PMID 29676528]; RAB5B (IntAct/BioGRID) [PMID 26496610]; RAD21 (BioGRID) [PMID 22145905]; RAI1 (BioGRID) [PMID 29676528]; RANBP3L (BioGRID) [PMID 29676528]; RANGAP1 (BioGRID) [PMID 29676528]; RARS1 (BioGRID) [PMID 29676528]; RB1 (BioGRID) [PMID 29676528]; RBBP5 (BioGRID) [PMID 29676528].
RNF123 interacts with RBM28 (BioGRID) [PMID 29676528]; RBM41 (BioGRID) [PMID 29676528]; RBM43 (BioGRID) [PMID 29676528]; RCAN3 (BioGRID) [PMID 29676528]; RCE1 (BioGRID) [PMID 29676528]; RDH12 (IntAct/BioGRID) [PMID 26186194, 28514442, 33961781]; RDH16 (BioGRID) [PMID 29676528]; RECQL4 (BioGRID) [PMID 29676528]; REG4 (IntAct/BioGRID) [PMID 28514442, 33961781]; REM1 (BioGRID) [PMID 29676528]; REV3L (BioGRID) [PMID 29676528]; REXO4 (BioGRID) [PMID 29676528]; RGL4 (BioGRID) [PMID 29676528]; RHOA (BioGRID) [PMID 29676528]; RIGI (BioGRID) [PMID 32513696]; RIOX2 (BioGRID) [PMID 29676528]; RLIG1 (BioGRID) [PMID 29676528]; RNASE12 (BioGRID) [PMID 29676528]; RNASE3 (IntAct/BioGRID) [PMID 28514442]; RNF112 (BioGRID) [PMID 29676528]; RNF213 (BioGRID) [PMID 29676528]; RNGTT (BioGRID) [PMID 29676528]; ROR1 (BioGRID) [PMID 29676528]; RPA1 (BioGRID) [PMID 29676528]; RPAP1 (BioGRID) [PMID 29676528].
RNF123 interacts with RPE65 (BioGRID) [PMID 29676528]; RPL10 (BioGRID) [PMID 29676528, 33961781]; RPL11 (BioGRID) [PMID 29676528]; RPL12 (BioGRID) [PMID 29676528]; RPL7 (BioGRID) [PMID 29676528]; RPN1 (BioGRID) [PMID 29676528]; RPS10 (BioGRID) [PMID 29676528]; RPS13 (BioGRID) [PMID 29676528]; RPS14 (BioGRID) [PMID 29676528]; RPS16 (BioGRID) [PMID 29676528]; RPS18 (BioGRID) [PMID 29676528]; RPS19 (BioGRID) [PMID 29676528]; RPS20 (BioGRID) [PMID 29676528]; RPS25 (BioGRID) [PMID 29676528]; RPS26 (BioGRID) [PMID 29676528]; RPS2P32 (BioGRID) [PMID 33961781]; RPS6KC1 (BioGRID) [PMID 29676528]; RPS9 (BioGRID) [PMID 29676528]; RXFP1 (BioGRID) [PMID 29676528]; RYR1 (BioGRID) [PMID 29676528]; SAMD3 (BioGRID) [PMID 29676528]; SAMD9L (BioGRID) [PMID 29676528]; SAMHD1 (BioGRID) [PMID 29676528]; SARS1 (BioGRID) [PMID 29676528]; SAXO4 (BioGRID) [PMID 29676528].
RNF123 interacts with SCAF1 (BioGRID) [PMID 29676528]; SCN3A (BioGRID) [PMID 29676528]; SCN8A (BioGRID) [PMID 29676528]; SCO2 (BioGRID) [PMID 29676528]; SCRIB (BioGRID) [PMID 29676528]; SDHA (BioGRID) [PMID 29676528]; SELENOW (BioGRID) [PMID 29676528]; SEMA4F (BioGRID) [PMID 29676528]; SEPTIN9 (BioGRID) [PMID 29676528]; SERBP1 (BioGRID) [PMID 29676528]; SERPINA9 (BioGRID) [PMID 29676528]; SETX (BioGRID) [PMID 29676528]; SF1 (BioGRID) [PMID 29676528]; SFPQ (BioGRID) [PMID 29676528]; SFXN1 (BioGRID) [PMID 29676528]; SGSM1 (BioGRID) [PMID 29676528]; SH2D2A (BioGRID) [PMID 29676528]; SIN3B (BioGRID) [PMID 29676528]; SLC22A16 (BioGRID) [PMID 29676528]; SLC25A16 (BioGRID) [PMID 29676528]; SLC25A5 (BioGRID) [PMID 29676528]; SLC26A11 (BioGRID) [PMID 29676528]; SLC26A9 (BioGRID) [PMID 29676528]; SLC27A2 (BioGRID) [PMID 33961781]; SLC28A3 (BioGRID) [PMID 29676528].
RNF123 interacts with SLC38A10 (BioGRID) [PMID 29676528]; SLC5A2 (BioGRID) [PMID 29676528]; SLC5A7 (BioGRID) [PMID 29676528]; SLC6A6 (BioGRID) [PMID 29676528]; SLFN5 (BioGRID) [PMID 29676528]; SLPI (BioGRID) [PMID 29676528]; SMAD2 (IntAct/BioGRID/HPRD) [PMID 15231748]; SMAD9 (IntAct/BioGRID/HPRD) [PMID 15231748]; SMC4 (BioGRID) [PMID 29676528]; SNAI3 (BioGRID) [PMID 29676528]; SNRNP200 (BioGRID) [PMID 29676528]; SNX31 (BioGRID) [PMID 29676528]; SP7 (BioGRID) [PMID 29676528]; SPAG9 (BioGRID) [PMID 29676528]; SPATC1 (BioGRID) [PMID 29676528]; SPDYE16 (BioGRID) [PMID 29676528]; SPINK14 (BioGRID) [PMID 33961781]; SPOUT1 (BioGRID) [PMID 29676528]; SPRTN (BioGRID) [PMID 33567341]; SPRY2 (BioGRID) [PMID 29676528]; SPTBN2 (BioGRID) [PMID 29676528]; SRGAP3 (BioGRID) [PMID 29676528]; SRP68 (BioGRID) [PMID 29676528]; SRPRA (BioGRID) [PMID 29676528]; SRSF3 (BioGRID) [PMID 29676528].
RNF123 interacts with SSPOP (BioGRID) [PMID 29676528]; ST3GAL4 (BioGRID) [PMID 29676528]; STIP1 (BioGRID) [PMID 29676528]; STOX1 (BioGRID) [PMID 29676528]; SULT1C4 (BioGRID) [PMID 33961781]; SUMO3 (BioGRID) [PMID 29676528]; SYDE2 (BioGRID) [PMID 29676528]; SYMPK (BioGRID) [PMID 29676528]; SYNC (BioGRID) [PMID 29676528]; TACC3 (IntAct/BioGRID) [PMID 26496610]; TAF6L (BioGRID) [PMID 29676528]; TAS1R3 (BioGRID) [PMID 29676528]; TAS2R31 (BioGRID) [PMID 29676528]; TBC1D14 (BioGRID) [PMID 29676528]; TBC1D2 (BioGRID) [PMID 29676528]; TBC1D30 (BioGRID) [PMID 29676528]; TBC1D4 (BioGRID) [PMID 29676528]; TBK1 (BioGRID) [PMID 29676528]; TBR1 (BioGRID) [PMID 29676528]; TCEAL2 (BioGRID) [PMID 29676528]; TCP1 (BioGRID) [PMID 29676528]; TDRD3 (BioGRID) [PMID 29676528]; TEKT5 (BioGRID) [PMID 29676528]; TEKTL1 (BioGRID) [PMID 29676528]; TEX56P (BioGRID) [PMID 29676528].
RNF123 interacts with TGFB1I1 (BioGRID) [PMID 29676528]; THBS4 (BioGRID) [PMID 29676528]; THYN1 (BioGRID) [PMID 29676528]; TICRR (BioGRID) [PMID 29676528]; TIGD4 (BioGRID) [PMID 29676528]; TLN1 (BioGRID) [PMID 29676528]; TLR3 (BioGRID) [PMID 29676528]; TM2D2 (BioGRID) [PMID 29676528]; TMCO4 (BioGRID) [PMID 29676528]; TMEM132B (BioGRID) [PMID 29676528]; TMEM14A (BioGRID) [PMID 29676528]; TMEM160 (BioGRID) [PMID 29676528]; TMEM200C (BioGRID) [PMID 29676528]; TMEM260 (BioGRID) [PMID 29676528]; TMEM80 (BioGRID) [PMID 29676528]; TMPO (BioGRID) [PMID 29676528]; TNFAIP1 (BioGRID) [PMID 29676528]; TNFSF11 (BioGRID) [PMID 29676528]; TNPO2 (BioGRID) [PMID 29676528]; TNR (BioGRID) [PMID 29676528]; TOPAZ1 (BioGRID) [PMID 29676528]; TRA2A (BioGRID) [PMID 29676528]; TRIM43B (BioGRID) [PMID 29676528]; TRIM9 (BioGRID) [PMID 29676528]; TRIP12 (BioGRID) [PMID 29676528].
RNF123 interacts with TRMT6 (BioGRID) [PMID 29676528]; TRPM3 (BioGRID) [PMID 29676528]; TSC2 (BioGRID) [PMID 29676528]; TSPYL6 (BioGRID) [PMID 29676528]; TTC21A (BioGRID) [PMID 29676528]; TTI2 (BioGRID) [PMID 29676528]; TTLL12 (BioGRID) [PMID 29676528]; TUBA1A (BioGRID) [PMID 29676528]; TUBB4B (BioGRID) [PMID 29676528]; TUBE1 (BioGRID) [PMID 29676528]; TUFM (BioGRID) [PMID 29676528]; TWSG1 (BioGRID) [PMID 29676528]; UBAC1 (BIND/IntAct/BioGRID/HPRD) [PMID 15531880, 15746103, 16227581, 17353931, 28514442, 29676528 and 2 more]; UBC (BioGRID) [PMID 28190767]; UBE2A (BioGRID) [PMID 28031328]; UBE2D1 (BioGRID) [PMID 29676528, 33961781]; UBE2D2 (BioGRID) [PMID 29643511]; UBE2N (BioGRID) [PMID 29676528]; UBE2W (IntAct/BioGRID) [PMID 19549727]; UBQLN2 (BioGRID) [PMID 33277362]; UBQLNL (BioGRID) [PMID 29676528]; UBR4 (BioGRID) [PMID 29676528]; UGCG (BioGRID) [PMID 29676528]; UGT1A9 (BioGRID) [PMID 29676528]; UNC93A (BioGRID) [PMID 29676528].
RNF123 interacts with URB1 (BioGRID) [PMID 29676528]; USP17L12 (BioGRID) [PMID 29676528]; USP17L3 (BioGRID) [PMID 29676528]; USP17L7 (BioGRID) [PMID 29676528]; USP20 (BioGRID) [PMID 29676528]; USP22 (BioGRID) [PMID 29676528]; USP39 (BioGRID) [PMID 29676528]; USP48 (IntAct/BioGRID) [PMID 28514442, 33903120, 33961781]; UTP20 (BioGRID) [PMID 29676528]; UTRN (BioGRID) [PMID 29676528]; VIL1 (BioGRID) [PMID 29676528]; VPS13A (BioGRID) [PMID 29676528]; VPS13C (BioGRID) [PMID 29676528]; VWC2 (BioGRID) [PMID 29676528]; WIZ (BioGRID) [PMID 29676528]; WNT2B (BioGRID) [PMID 29676528]; XRCC5 (BioGRID) [PMID 29676528]; XRCC6 (BioGRID) [PMID 29676528]; XXYLT1 (BioGRID) [PMID 29676528]; YBEY (BioGRID) [PMID 29676528]; YOD1 (BioGRID) [PMID 29676528]; ZBED4 (BioGRID) [PMID 29676528]; ZBTB11 (BioGRID) [PMID 29676528]; ZBTB26 (BioGRID) [PMID 29676528]; ZBTB41 (BioGRID) [PMID 29676528].
RNF123 interacts with ZBTB44 (BioGRID) [PMID 29676528]; ZC2HC1C (BioGRID) [PMID 29676528]; ZC3H13 (BioGRID) [PMID 29676528]; ZFR2 (BioGRID) [PMID 29676528]; ZFYVE27 (BioGRID) [PMID 29676528]; ZFYVE28 (BioGRID) [PMID 29676528]; ZNF226 (BioGRID) [PMID 29676528]; ZNF277 (IntAct/BioGRID) [PMID 26186194, 28514442, 33961781]; ZNF304 (BioGRID) [PMID 29676528]; ZNF316 (BioGRID) [PMID 29676528]; ZNF408 (BioGRID) [PMID 29676528]; ZNF582 (BioGRID) [PMID 29676528]; ZNF592 (BioGRID) [PMID 29676528]; ZNF618 (BioGRID) [PMID 29676528]; ZNF622 (BioGRID) [PMID 29676528]; ZNF675 (BioGRID) [PMID 29676528]; ZNF703 (BioGRID) [PMID 29676528]; ZNF727 (BioGRID) [PMID 29676528]; ZNF775 (BioGRID) [PMID 29676528]; ZNF831 (BioGRID) [PMID 29676528]; ZZEF1 (BioGRID) [PMID 29676528]; ZZZ3 (BioGRID) [PMID 29676528].
RNF123 is in a complex with UBAC1 (IntAct/CORUM) [PMID 14681455, 15531880, 16227581].